GATAD1 (GATA zinc finger domain containing 1) (part 5 of 5)
Homo sapiens, GTRD 20.06

Method: at least one ChIP-seq meta-cluster of the factor in the promoter, -1000 to +100 bp from the transcription start site

Bound genes, continued:
ORC3, ZNF879, UBE2F, ASB16-AS1, TRIM41, KRT8P12, IKZF3, SEMA3B, HNRNPM, LBX2-AS1, LGALS8, ZFP41, AC025165.4, RFC5, AC079313.2, ZSCAN16, ENSG00000212978, BRAF, LOC124904613, PBDC1, ZNF582-DT, FRMD3, SNORA48, TMEM200B, AL049780.2,
SUGT1P4-STRA6LP, MICOS10, NEURL4, POLR1HASP, GRIK4, RPP38-DT, KIF20B, RETREG2, LOC730098, ZNF695, ENSA, ABCC11, YPEL3-DT, LINC02453, TAF5, SNHG7, NAF1, ENSG00000223398, BAG4, FOXD1, PEX5, LINC02098, SLC35E2B, LOC100289230, ENSG00000224321,
KIF1B, PBXIP1, STEAP3
